Organism: Homo sapiens
Source: miEAA, GO Annotations indirect mature

microRNAs (14):
- hsa-miR-3613-3p
- hsa-miR-6771-3p
- hsa-miR-4781-5p
- hsa-miR-3190-5p
- hsa-miR-4321
- hsa-miR-222-3p
- hsa-miR-186-5p
- hsa-miR-4684-5p
- hsa-miR-3675-3p
- hsa-miR-335-5p
- hsa-miR-3926
- hsa-miR-744-5p
- hsa-miR-548c-3p
- hsa-miR-34a-5p

microRNA set: cell-cell signaling involved in cardiac conduction (GO:0086019)
